Organism: Caenorhabditis elegans
Source: WormBase phenotype annotations

Genes whose perturbation gives this phenotype (4):
- glo-1 (Ras-related protein Rab): (allele) WBPaper00040622
- cdf-2 (Cation efflux protein cytoplasmic domain-containing protein): (allele) WBPaper00040622
- pgp-2 (ABC-type xenobiotic transporter): (allele) WBPaper00040622
- glo-3 (Gut granule LOss): (allele) WBPaper00040622

Phenotype: endogenous zinc levels reduced
Animals exhibit reduced levels of endogenous zinc compared to control animals.
Identifier: WBPhenotype:0002245
Parent terms: is a zinc homeostasis variant
